Organism: Homo sapiens
Source: ChEA3 tissue library, all tissues
Content: genes co-expressed with the factor in samples of this tissue

Co-expressed genes (300):
RPL23AP47, POU5F1P5, RP11-12A20.12, MTCO3P39, ZNF415P1, SIRAL2, TUFMP1, FAM178B, REEP4, PKN3, TASP1, KLF1, PMFBP1, AC006014.7, SPATA33, RHAG, KEL, BP-2189O9.2, KCNH2, GFI1B, PRAME, PTRH2, AC013474.4, UROD, BLVRB,
SURF1, MPP1, TAL1, MICU1, AKAP17A, HBBP1, HBQ1, PKLR, NFE2, CTA-351J1.1, C6orf136, TFR2, NMU, EIF4EBP3, NUP214, RP11-30K9.7, KCTD10, UBAC1, NDUFAF5, UBE2L3, PIM1, CALHM1, XK, XKR3, LYL1,
SLC35G1, PRELID2, ITGA2B, OR8B5P, MIIP, GMPR, ANK1, SPTA1, HMBS, LEPROT, BX004987.1, RP11-167N24.3, GTPBP4, RP11-193F5.4, AHSP, C1QTNF12, KRT18P1, CPED1, POTEE, SMIM1, ACSM3, MAGEC2, YIF1B, GYPA, ABCB10P4,
UNC93B6, HBG1, CTCFL, ZNF274, CA1, PI4KAP2, ESRRB, HBG2, GAGE1, SSX1, RILP, DSCR4, STMP1, EID2B, MTHFR, RP11-669B18.1, DSCR8, ALDH1A2, RP13-16H11.9, ZNF133, RHOXF2, STAT5A, COL6A5, SAGE1, ICAM5,
CT55, ADAMTS14, MAGEA9B, UBL4A, EIF2AK1, TMEM247, GYPC, ASNSP1, AC006014.8, ZNF611, FAM156A, SDF2L1, VWDE, PSMD12P1, MTND1P15, OR51B4, SSX2, SLC38A5, SLFN14, SFT2D1, PPIL2, HEMGN, CDC45, MIS18A, ZMYND8,
RIPOR3, HK1, CBFA2T3, NPM1P37, EPOR, YDJC, FERMT3, MINPP1, PYCR2, ERMAP, RFESD, OR51B5, PNCK, ANP32B, OTUD5, GATA2, RHCE, VENTXP3, MFSD2B, OSBP2, RCL1, EPB42, CR1L, TRMT10A, PSTPIP2,
ICAM4, NMNAT3, PES1P1, AKAP19, REDIC1, GTPBP2, GTSF1, TALDO1, URB1, C5orf34, GRAP2, ARHGAP6, TPTEP1, TRIM10, SLC45A4, FECH, SPN, RABGEF1, PPIH, UFD1, SLC25A24P1, LILRP1, GP1BB, TEKT4P2, MPIG6B,
RUMY2, MEIOB, YARS1, FAM117A, HPS1, GAGE12F, GAGE12G, AC019129.1, DNAJC9, TCF3P1, NRDC, CFAP161, BMP2K, IER5, OR2W3, FADS1, SSX2B, COMT, PIBF1, MAGEB1, IGHVII-44-2, RP1-99E18.2, HOXB4, ADAMTSL4, PHF19,
AC006028.11, SOD1P3, PTGS1, UNC13D, BTK, GYPE, NARF, AQP10, SMIM5, RP11-396M11.1, ASH2L, OR4G3P, RP11-834C11.7, NPRL3, MTND2P16, RP11-321A17.3, PCED1A, ZNF500, TFRC, PRKAR2B, KANSL3, STXBP2, NHP2, PIDD1, ATP5F1AP10,
ZNF595, ZNF692, NT5M, P2RX1, PDHA1, PF4, LIMS1, MYC, RGS10, CCND3, MGST2, MAN2A2, MAGEA3, SLC25A39, PSMG1, SPATC1L, GABRE, RNPS1, TANGO2, HHEX, MCRIP2, CTD-2134P3.2, SAPCD1, ERP29, DBF4,
H2AC6, RP11-797H7.1, FAR2P4, CAVIN2, LUC7L, SLC39A3, FBXO7, CT45A10, NCOA4, GBGT1, GS1-600G8.4, MTND1P8, TSPO2, HMGB2, SLC25A24P2, TXNP4, KMT5A, GP9, LMO2, DMTN, ACRBP, ARHGAP18, FAM78A, TOP3B, CEP152,
TREML1, CT45A8, CT45A9, ALOX12, ABCB10, SELP, SHARPIN, RANBP1, HIC2, CEP85, ATP5IF1, PTCRA, CLCN3P1, SUGT1P2, DDX11L9, DDX11L2, SPX, PF4V1, XPO7, HGS, LEPR, TESC, KIF2C, GALNT5, UQCRH

Transcription factor: GATA1 (GATA binding protein 1)
